# ERG (ETS transcription factor ERG)

Organism: Homo sapiens
Source: ChEA3 tissue library, cervix
Content: genes co-expressed with the factor in samples of this tissue

Co-expressed genes (300):
DISP1, MAPK4, PAGE1, DLX1, CXXC5, IRX3, ISM1, PALMD, CACNB2, IRX5, NCAM2, SNCG, CSAG4, IGHVII-44-2, GLI2, RPRM, FOXO6, NLGN4X, LRFN1, STOX2, SP8, NKX2-1, HPD, CD70, PIEZO2,
SLC35F3, NPTX1, HOXD11, BPIFB4, SYT7, HRCT1, FYN, NHERF1, STXBP1, BPIFA2, S1PR5, HOXD4, RP1-179P9.3, SGCA, RTN4R, RTN4RL1, MAGEA12, DLX3, RP11-313M3.1, CBFA2T3, SLC7A5, CSAG1, PRRX2, CDKN2A, AF277315.13,
RP11-342M3.2, LRRC15, DLG2, RP5-1052I5.2, PVRIG2P, LYPD8, SDF2L1, GIPC3, JPH1, DLX2, DRD4, HOXC4, GLIS1, PPP2R2B, STUB1, ATP6V0C, USP2, SSBP3, C1QTNF1, RP11-80H5.5, ISL2, NXPH4, CH507-9B2.2, CCDC107, ENOX1,
CTU1, CBX8, DNMT3L, NICOL1, NIPSNAP1, PRG2, HEY2, GIP, TLX3, CACNG3, DUSP16, RPL23AP20, DLG4, PDXP, TRIM6-TRIM34, MYL11, GPR37, P3H2, MRPL41, INPP5J, PNKD, SLC25A1, MMP15, DMAP1, GAL3ST2,
AL034550.1, ABHD6, PCYOX1L, SERPINH1, FGFRL1, ALKBH7, LMO4, RHOBTB1, ECHDC3, TRGV9, HCN2, CTXN1, HOMER2P1, MLF2, LRRC26, NME4, RP11-490K7.4, MRPS34, CYCSP6, PIK3R2, TSPAN12, TMEM160, RP5-1061H20.3, PTMS, SHANK3,
POLRMTP1, NRGN, REEP6, CBX4, SH3GL2, CRELD2, DPM3, NHLH1, ADGRD1, MAMLD1, IL11RA, GSK3A, RP11-419C19.3, NDUFB10, CPLX1, BCL9, TRIM7, DCLK2, LAGE3, MCAT, KLHL38, CHCHD10, EMC6, RBPMS2, NPR1,
RS1, SERPINI1, MPV17L2, CTAG2, AC009299.5, TPD52L1, MDC1, ROR2, SOX18, NKX2-8, GAMT, PGP, RP1-169K13.3, RTN4RL2, SLC16A9, ZIC2, EFNA2, TRIM3, TLE2, PDE6C, ACKR3, GJD3, DNAJC6, CABLES1, CLPTM1,
LAMA1, WNT6, GPR158, THRA, EPHX1, CDH10, NDUFAF8, AC003006.7, DMAC1, CTD-2410N18.5, RNASEK, DHRS4L1, PLIN4, RP11-872D17.8, SLC25A23, ROGDI, DGKD, ZNF77, RP11-520B13.8, DNMT3B, NPY4R, CXXC1, AC006011.4, SIGMAR1, MAGI1,
ACO2, OAF, BASP1, SOHLH2, RP11-638I8.1, LDB1, ELOVL3, ZNF428, KLHL13, TESC, PAFAH1B3, CTD-2583A14.11, PRR7, IDH3G, CRTAC1, ARHGAP21, KLF18, AMIGO3, FRAT2, NPY4R2, BARX1, UCP3, RTN2, CTD-2134P3.2, ADAMTSL5,
PWP2, ECH1, OTOGL, PSD2, BDNF, HSPB7, COQ2, CTSZ, BOD1P1, AKAP8P1, HOXD9, GAS2L2, L3MBTL2, DUSP23, SOX12, BIN1, TESK1, ENTPD2, RP11-425L10.1, NCBP2AS2, SNTA1, CDR2L, RNF220, SLC6A19, HSPB3,
TSR3, SNRNP25, RP11-352E6.2, FOXA1, ZSCAN32, VKORC1, GABRA3, SYCE3, CTC-554D6.1, MIR1199, ADGRB2, BRINP3, OVGP1, HECTD3, RP5-862P8.3, HOXD8, IGHV3-42, HOXB6, MT-ND1, GATA5, RHOV, CPLX3, ALG12, SAMM50, PLPPR2,
SIX2, HMGN1P15, HSPA8P14, WBP2, BEX3, ABCC11, IGSF8, RTP1, NUDT17, EXOSC4, IQSEC2, SLC43A3, ZNF362, PPP5C, C19orf53, KIF13A, CYB5R3, SYPL2, LMAN2, GRINA, BCORL1, AC009336.19, EGLN1P1, LMO1, FAM174C
